Disease: urolithiasis
Species: Rattus norvegicus
Database: Rat Genome Database disease ontology annotations
Description: A urinary system disease that is characterized by the formation of stony concretions in the bladder or urinary tract.
Identifier: DOID:0080653
Synonyms: urinary lithiasis
Parent terms: is a urinary system disease
Child terms with annotated genes: adenine phosphoribosyltransferase deficiency (1); ureterolithiasis (4); nephrolithiasis (60); Urinary Calculi (37); hyperglycinuria (3); cystinuria (6)
Evidence codes: IEP expression pattern; ISO sequence orthology

Genes annotated directly (6):
- Aprt (adenine phosphoribosyl transferase): ISO from CTD PMID:3876264
- Ctcf (CCCTC-binding factor): ISO from ClinVar PMID:25741868
- Ggcx (gamma-glutamyl carboxylase): IEP PMID:9471053; ISO from CTD PMID:9471053
- Plau (plasminogen activator, urokinase): ISO PMID:18240004
- Slc26a1 (solute carrier family 26 member 1): ISO from CTD PMID:19002488
- Slc2a9 (solute carrier family 2 member 9): ISO from OMIA PMID:15501150

Further genes annotated to more specific terms (72):
Abcc6, Adamts2, Add3, Agxt, Ahr, Ahsg, Aire, Ambp, Atp8a2, Atrx, Bglap, Ca2, Camkmt, Casr, Cat, Cd44, Cenpf, Clcn5, Cldn14, Cldn2, Cntn1, Col2a1, Col4a4, Cyfip2, Cyp24a1,
Ephb4, F2, Fa2h, Fn1, Glmn, Gsr, Gstp1, Hao1, Hoga1, Idua, Ifng, Il1rn, Inpp5b, Kcnj1, Ltf, Mgp, Mpo, Nherf1, Ocrl, Oxgr1, Pkd1, Pomc, Ppm1b, Prepl, Ptch1,
Pth, Rgs14, Slc22a12, Slc25a25, Slc34a1, Slc34a3, Slc36a2, Slc3a1, Slc5a2, Slc6a19, Slc6a20a, Slc7a9, Sod1, Spp1, Tgfb1, Tlr2, Tlr4, Trpm7, Trpv5, Vdr, Xdh, Zc4h2
